Organism: Caenorhabditis elegans
Source: WormBase phenotype annotations

Genes whose perturbation gives this phenotype (3):
- lim-4 (LIM/homeobox protein lim-4): (allele) WBPaper00061464
- odr-3 (Guanine nucleotide-binding protein alpha-17 subunit): (allele) WBPaper00061464
- osm-9 (Ion transport domain-containing protein): (allele) WBPaper00002930

Further genes annotated to more specific terms (28):
cat-2 che-3 dos-1 dos-2 eat-4 F10C2.10 F10C2.3 glp-1 grk-2 heri-1 lag-2 lin-12 lst-1 mpk-1 nlg-1 nsy-1 ocr-2 osm-11 osm-7 pkc-1 pmp-4 rgs-3 scc-2 selt-1.1 tax-4
W02B3.8 ZK507.7 ZK507.t1

Phenotype: odorant negative chemotaxis defective
Animals fail to move away from repellant volatile organic chemicals.
Identifier: WBPhenotype:0001448
Parent terms: is a odorant negative chemotaxis variant
Child terms with annotated genes: octanol chemotaxis defective (24); nonanone chemotaxis defective (6)
